# invasive aspergillosis

Organism: Rattus norvegicus
Source: Alliance of Genome Resources disease annotations
Evidence codes: IDA direct assay; IEA electronic annotation; IEP expression pattern

An aspergillosis that is a serious fungal infection of the lung with pneumonia caused by Aspergillus, which spreads to other parts of the body through bloodstream in patients with acute leukemia and recipients of tissue transplants. Clinical symptoms include pulmonary nodules and hemorrhage.

Associated genes (27):
- Bpi (bactericidal/permeability-increasing protein): marker via orthology, IEA based on BPI (Hsa)
- Ccl2 (C-C motif chemokine ligand 2): implicated, IDA PMID:12917249
- Cd209a (CD209a molecule): implicated via orthology, IEA based on CD209 (Hsa)
- Cd209al1 (CD209a molecule like 1): implicated via orthology, IEA based on CD209 (Hsa)
- Cd209al3 (CD209a molecule like 3): implicated via orthology, IEA based on CD209 (Hsa)
- Cd209c (CD209c molecule): implicated via orthology, IEA based on CD209 (Hsa)
- Cd209d (CD209d molecule): implicated via orthology, IEA based on CD209 (Hsa)
- Cd209e (CD209e molecule): implicated via orthology, IEA based on CD209 (Hsa)
- Cd209el1 (CD209e molecule like 1): implicated via orthology, IEA based on CD209 (Hsa)
- Chia (chitinase, acidic): marker, IEP PMID:24155872
- Chit1 (chitinase 1): implicated, IDA PMID:24155872
- Cxcr3 (C-X-C motif chemokine receptor 3): marker via orthology, IEA based on CXCR3 (Hsa)
- Cyp2c24 (cytochrome P450, family 2, subfamily c, polypeptide 24): implicated via orthology, IEA based on CYP2C19 (Hsa)
- Cyp2c55 (cytochrome P450, family 2, subfamily c, polypeptide 55): implicated via orthology, IEA based on CYP2C19 (Hsa)
- Cyp2c6 (cytochrome P450, family 2, subfamily C, polypeptide 6): implicated via orthology, IEA based on CYP2C19 (Hsa)
- Cyp2c66 (cytochrome P450, family 2, subfamily c, polypeptide 66): implicated via orthology, IEA based on CYP2C19 (Hsa)
- Dennd1b (DENN domain containing 1B): implicated via orthology, IEA based on DENND1B (Hsa)
- Fgf2 (fibroblast growth factor 2): implicated via orthology, IEA based on FGF2 (Hsa)
- Il1a (interleukin 1 alpha): implicated via orthology, IEA based on IL1A (Hsa)
- Il1b (interleukin 1 beta): implicated via orthology, IEA based on IL1B (Hsa)
- Itih4 (inter-alpha-trypsin inhibitor heavy chain 4): marker, IEP PMID:24360996
- Lbp (lipopolysaccharide binding protein): marker via orthology, IEA based on LBP (Hsa)
- Mbl2 (mannose binding lectin 2): implicated via orthology, IEA based on MBL2 (Hsa)
- Plat (plasminogen activator, tissue type): implicated via orthology, IEA based on PLAT (Hsa)
- Ptx3 (pentraxin 3): implicated via orthology, IEA based on PTX3 (Hsa) | marker via orthology, IEA based on PTX3 (Hsa)
- Tlr4 (toll-like receptor 4): implicated via orthology, IEA based on TLR4 (Hsa)
- Vegfa (vascular endothelial growth factor A): implicated via orthology, IEA based on VEGFA (Hsa)

Further genes annotated to more specific terms (9):
Ccl17, Cftr, Ighe, RT1-B, RT1-Bb, RT1-Db1, RT1-Db2, Tlr9, Tnfrsf1a

Identifier: DOID:0050073
Synonyms: Allergic Bronchopulmonary Mycoses; Allergic Bronchopulmonary Mycosis; Aspergilloses, Lung; Bronchopulmonary Aspergillose; Bronchopulmonary Aspergilloses; Bronchopulmonary Aspergillosis
Parent terms: is a aspergillosis; is a Invasive Fungal Infections
Child terms with annotated genes: pulmonary aspergilloma (1); allergic bronchopulmonary aspergillosis (10)
